Organism: Homo sapiens
Source: Rat Genome Database disease ontology annotations
Evidence codes: IAGP association of genotype and phenotype

Genes annotated directly (1):
- DPP9 (dipeptidyl peptidase 9): IAGP from ClinVar; IAGP from OMIM; IAGP from ClinVar PMID:25741868; 1 more

Disease: Immunodeficiency 111
An autosomal recessive immunologic disorder characterized by childhood onset of failure to thrive, skin manifestations, pancytopenia, and susceptibility to recurrent infections. Caused by homozygous or compound heterozygous mutation in the DPP9 gene on chromosome 19p13.
Identifier: DOID:9008764
Synonyms: Hatipoglu immunodeficiency syndrome; HATIS; IMD111
Parent terms: is a pancytopenia; is a primary immunodeficiency disease; is a Failure to Thrive; is a Skin Manifestations
